# BCAM

Organism: Homo sapiens
Source: Harmonizome dataset NURSA Protein-Protein Interactions
Set type: interacting protein
Association: protein-protein associations by co-occurrence of proteins in complexes recovered using IP-MS
Measurement: protein complex by immuno-precipitation followed by mass spectrometry

basal cell adhesion molecule (Lutheran blood group). This gene encodes Lutheran blood group glycoprotein, a member of the immunoglobulin superfamily and a receptor for the extracellular matrix protein, laminin. The protein contains five extracellular immunoglobulin domains, a single transmembrane domain, and a short C-terminal cytoplasmic tail. This protein may play a role in epithelial cell cancer and in vaso-occlusion of red blood cells in sickle cell disease. Polymorphisms in this gene define some of the antigens in the Lutheran system and also the Auberger system. Inactivating variants of this gene result in the recessive Lutheran null phenotype, Lu(a-b-), of the Lutheran blood group. Two transcript variants encoding different isoforms have been found for this gene. [provided by RefSeq, May 2012] (NCBI Entrez Gene Database, 4059)

Genes (2):
GALNT5, MAP4K4

Link: http://www.ncbi.nlm.nih.gov/gene/4059
